# carbohydrate kinase activity

Organism: Arabidopsis thaliana
Source: Gene Ontology annotations
Aspect: molecular function
Evidence codes: IDA direct assay

Catalysis of the transfer of a phosphate group, usually from ATP, to a carbohydrate substrate molecule.

Genes annotated directly (1):
- PWD: enables, IDA PMID:15686522

Further genes annotated to more specific terms (35):
- ARA1 (arabinose kinase)
- AT1G06020 (pfkB-like carbohydrate kinase family protein)
- AT1G06030 (pfkB-like carbohydrate kinase family protein)
- AT1G12000 (Phosphofructokinase family protein)
- AT1G17160 (pfkB-like carbohydrate kinase family protein)
- AT1G20950 (Phosphofructokinase family protein)
- AT1G30540 (Actin-like ATPase superfamily protein)
- AT1G47845 (hexokinase)
- AT1G50390 (pfkB-like carbohydrate kinase family protein)
- AT1G66430 (pfkB-like carbohydrate kinase family protein)
- AT1G76550 (Phosphofructokinase family protein)
- AT2G31390 (pfkB-like carbohydrate kinase family protein)
- AT3G42850 (Mevalonate/galactokinase family protein)
- AT3G59480 (pfkB-like carbohydrate kinase family protein)
- AT4G10260 (pfkB-like carbohydrate kinase family protein)
- AT4G30310 (FGGY family of carbohydrate kinase)
- AT5G51830 (pfkB-like carbohydrate kinase family protein)
- ATHXK4 (Hexokinase)
- F2KP (fructose-2,6-bisphosphatase)
- GALK (Mevalonate/galactokinase family protein)
- HKL1 (hexokinase-like 1)
- HKL3 (hexokinase-like 3)
- HXK1 (hexokinase 1)
- HXK2 (hexokinase 2)
- HXK3 (hexokinase 3)
- MEE51 (Phosphofructokinase family protein)
- PFK1 (phosphofructokinase 1)
- PFK2 (phosphofructokinase 2)
- PFK3 (phosphofructokinase 3)
- PFK4 (phosphofructokinase 4)
- PFK5 (phosphofructokinase 5)
- PFK6 (phosphofructokinase 6)
- PFK7 (phosphofructokinase 7)
- XK-1 (xylulose kinase-1)
- XK-2 (xylulose kinase-2)

Identifier: GO:0019200
Parent terms: is a kinase activity
Child terms with annotated genes: galactokinase activity (3); hexokinase activity (15); ribokinase activity (1); D-xylulokinase activity (1); phosphofructokinase activity (12); L-arabinokinase activity (2); D-ribulokinase activity (2); N-acetylglucosamine kinase activity (1)
